Structure: ureteric stalk
Species: Mus musculus
Database: Alliance of Genome Resources curated wild-type expression
Identifier: EMAPA:27608
Parent terms: part of ureteric bud
Aspect: anatomical structure

Genes expressed here (7):
- Wnt9b (WNT family member 9B): (TS19, RNA in situ) PMID:21281623
- Ret (ret proto-oncogene): (TS19, RNA in situ) PMID:21281623; (TS18, RNA in situ) PMID:21281623
- Dact2 (dishevelled-binding antagonist of beta-catenin 2): (TS19, RNA in situ) PMID:20685821
- Emx2 (empty spiracles homeobox 2): (TS18, RNA in situ) PMID:21281623
- Gfra1 (glial cell line derived neurotrophic factor family receptor alpha 1): (TS19, knock-in reporter) PMID:23542432
- Wnt7b (WNT family member 7B): (TS19, RNA in situ) PMID:21281623
- Sall4 (spalt like transcription factor 4): (TS19, immunohistochemistry) PMID:23825698
